Transcription factor: GABPB1 (GA binding protein transcription factor subunit beta 1)
Organism: Homo sapiens
Source: TFLink, small- and large-scale evidence (part 2 of 4)

Targets, continued:
EIF2S2, EIF2S3, EIF3A, EIF3B, EIF3D, EIF3E, EIF3F, EIF3G, EIF3H, EIF3I, EIF3J, EIF3K, EIF3L, EIF3M, EIF4A1, EIF4A2, EIF4A3, EIF4B, EIF4E, EIF4E2, EIF4EBP1, EIF4EBP2, EIF4EBP3, EIF4ENIF1, EIF4G1,
EIF4G2, EIF4G3, EIF4H, EIF5, EIF5A, EIF5A2, EIF5B, EIF6, EIPR1, ELAC1, ELAC2, ELANE, ELAPOR1, ELAVL1, ELF2, ELK1, ELK3, ELK4, ELL, ELL2, ELL3, ELMO1, ELMO2, ELMOD1, ELMOD2,
ELMOD3, ELN, ELOA, ELOB, ELOC, ELOF1, ELOVL1, ELOVL2, ELOVL3, ELOVL5, ELOVL6, ELOVL7, ELP1, ELP2, ELP3, ELP5, ELP6, EMC1, EMC2, EMC3, EMC4, EMC6, EMC7, EMC8, EMC9,
EME1, EME2, EMG1, EMID1, EMILIN2, EML1, EML2, EML3, EML4, EML5, EML6, EMP2, EMSY, EMX1, ENAH, ENC1, ENDOD1, ENDOG, ENDOV, ENGASE, ENHO, ENKD1, ENKUR, ENO1, ENO2,
ENO3, ENOPH1, ENOSF1, ENOX2, ENPP1, ENPP2, ENPP3, ENSA, ENTPD2, ENTPD5, ENTPD6, ENTPD7, ENTPD8, ENTR1, ENTREP2, ENTREP3, ENY2, EOGT, EOLA1, EOLA2, EP300, EP400, EP400P1, EPAS1, EPB41,
EPB41L2, EPB41L3, EPB41L4B, EPB41L5, EPC1, EPC2, EPCAM, EPDR1, EPG5, EPHA1, EPHA2, EPHA7, EPHB3, EPHB4, EPHB6, EPHX1, EPHX2, EPM2A, EPM2AIP1, EPN1, EPN2, EPOR, EPPK1, EPRS1, EPS15,
EPS15L1, EPS8, EPS8L1, EPS8L2, ERAL1, ERAP1, ERBB2, ERBB3, ERBIN, ERC1, ERC2, ERCC1, ERCC3, ERCC4, ERCC5, ERCC6, ERCC6L, ERCC6L2, EREG, ERF, ERFE, ERG, ERG28, ERGIC1, ERGIC3,
ERH, ERI1, ERI2, ERI3, ERICH1, ERICH5, ERICH6, ERLEC1, ERLIN1, ERLIN2, ERLN, ERMARD, ERMP1, ERN1, ERN2, ERO1B, ERP29, ERP44, ERRFI1, ERV3-1, ERVK3-1, ESCO1, ESCO2, ESD, ESF1,
ESPL1, ESPN, ESR2, ESRP2, ESRRA, ESS2, ESYT1, ESYT2, ESYT3, ETAA1, ETF1, ETFA, ETFBKMT, ETFDH, ETFRF1, ETHE1, ETNK1, ETNPPL, ETS2, ETV1, ETV2, ETV3, ETV4, ETV5, ETV6,
ETV7, EVA1A, EVA1B, EVI5, EVI5L, EVL, EXD1, EXD2, EXD3, EXO1, EXO5, EXOC1, EXOC2, EXOC3, EXOC3L2, EXOC3L4, EXOC4, EXOC5, EXOC6B, EXOC7, EXOC8, EXOG, EXOSC1, EXOSC10, EXOSC2,
EXOSC3, EXOSC4, EXOSC5, EXOSC6, EXOSC7, EXOSC8, EXOSC9, EXT1, EXT2, EXTL2, EXTL3, EYA1, EYA3, EZH2, EZR, F12, F2, F2R, F2RL1, F7, F8, FA2H, FAABTP, FAAH, FAAH2,
FAAP100, FAAP20, FAAP24, FABP3, FABP5, FADD, FADS1, FADS2, FADS3, FADS6, FAF1, FAF2, FAH, FAHD1, FAHD2A, FAIM, FAM107B, FAM110A, FAM110C, FAM111A, FAM111B, FAM114A2, FAM117A, FAM117B, FAM120A,
FAM120AOS, FAM120B, FAM120C, FAM124B, FAM131A, FAM133A, FAM133B, FAM13A, FAM13B, FAM13C, FAM149B1, FAM151B, FAM156A, FAM161A, FAM161B, FAM162A, FAM167A, FAM168A, FAM168B, FAM169A, FAM171A2, FAM171B, FAM174A, FAM174B, FAM174C,
FAM177A1, FAM178B, FAM182B, FAM184A, FAM185A, FAM187A, FAM193A, FAM193B, FAM199X, FAM204A, FAM20A, FAM20B, FAM216A, FAM217B, FAM218A, FAM219A, FAM219B, FAM220A, FAM222A, FAM222B, FAM227A, FAM227B, FAM228B, FAM229B, FAM234A,
FAM234B, FAM241A, FAM241B, FAM24B, FAM32A, FAM3A, FAM3C, FAM43A, FAM47E, FAM50B, FAM53B, FAM53C, FAM76A, FAM76B, FAM78A, FAM78B, FAM81A, FAM86B1, FAM86B2, FAM89A, FAM8A1, FAM91A1, FAN1, FANCA, FANCB,
FANCC, FANCD2, FANCE, FANCG, FANCI, FANCL, FANCM, FANK1, FARP1, FARS2, FARSA, FARSB, FAS, FASN, FASTK, FASTKD1, FASTKD2, FASTKD3, FASTKD4, FASTKD5, FAT1, FAT3, FAU, FAXC, FBF1,
FBH1, FBL, FBLIM1, FBLL1, FBLN1, FBLN7, FBN1, FBRS, FBRSL1, FBXL12, FBXL13, FBXL14, FBXL15, FBXL17, FBXL18, FBXL19, FBXL2, FBXL20, FBXL3, FBXL4, FBXL5, FBXL6, FBXL7, FBXL8, FBXL9P,
FBXO11, FBXO15, FBXO17, FBXO2, FBXO21, FBXO22, FBXO24, FBXO25, FBXO27, FBXO28, FBXO3, FBXO30, FBXO31, FBXO32, FBXO33, FBXO34, FBXO36, FBXO38, FBXO4, FBXO41, FBXO42, FBXO43, FBXO44, FBXO45, FBXO46,
FBXO48, FBXO5, FBXO6, FBXO7, FBXO8, FBXO9, FBXW11, FBXW2, FBXW5, FBXW7, FBXW8, FBXW9, FCF1, FCGR2A, FCGRT, FCHO1, FCHO2, FCHSD1, FCHSD2, FCSK, FDFT1, FDPS, FDX2, FDXACB1, FDXR,
FEM1A, FEM1B, FEN1, FER, FER1L5, FERMT1, FERMT2, FERRY3, FGA, FGD1, FGD3, FGD4, FGD6, FGF18, FGF21, FGF9, FGFR1, FGFR1OP2, FGFR2, FGFR4, FGFRL1, FGGY, FGL1, FH, FHAD1,
FHDC1, FHIT, FHL2, FHL3, FIBCD1, FIBP, FICD, FIG4, FIGNL1, FILIP1L, FIP1L1, FIRRM, FIS1, FITM2, FIZ1, FKBP10, FKBP14, FKBP15, FKBP1A, FKBP1B, FKBP2, FKBP3, FKBP4, FKBP5, FKBP8,
FKBP9, FKBPL, FKTN, FLAD1, FLCN, FLII, FLNA, FLOT1, FLOT2, FLRT3, FLT1, FLT3, FLT3LG, FLVCR2, FLYWCH1, FLYWCH2, FMC1, FMNL1, FMNL2, FMNL3, FMO4, FMO5, FMR1, FMR1NB, FN1,
FN3K, FN3KRP, FNBP1, FNBP1L, FNBP4, FNDC3A, FNDC3B, FNDC7, FNIP1, FNIP2, FNTA, FNTB, FOLH1, FOS, FOSB, FOSL1, FOSL2, FOXA1, FOXA2, FOXA3, FOXD1, FOXJ2, FOXJ3, FOXK1, FOXK2,
FOXL1, FOXL2, FOXL2NB, FOXM1, FOXN2, FOXN3, FOXN4, FOXO3, FOXO6, FOXP1, FOXQ1, FOXRED1, FOXRED2, FPGS, FPGT, FPR1, FRA10AC1, FRAT1, FRAT2, FREM1, FRG1, FRMD3, FRMD4A, FRMD6, FRMD8,
FRRS1, FRS2, FRS3, FRY, FRYL, FRZB, FSAF1, FSD1, FSD1L, FSIP1, FSIP2, FST, FTH1, FTL, FTO, FTSJ1, FTSJ3, FUBP3, FUCA1, FUNDC1, FUNDC2, FUOM, FURIN, FUS, FUT1,
FUT4, FUT6, FUT8, FUZ, FXN, FXR2, FXYD1, FXYD2, FXYD6, FYCO1, FYN, FYRD1, FYTTD1, FZD1, FZD2, FZD3, FZD4, FZD5, FZD6, FZD7, FZD8, FZD9, FZR1, G0S2, G2E3,
G3BP1, G3BP2, G6PC3, G6PD, GAA, GAB1, GAB2, GABARAP, GABARAPL1, GABARAPL2, GABBR1, GABBR2, GABPA, GABPB1, GABRB3, GABRE, GAD1, GADD45GIP1, GADL1, GAK, GALE, GALK1, GALK2, GALM, GALNS,
GALNT1, GALNT10, GALNT16, GALNT18, GALNT2, GALNT4, GALNT6, GALNT8, GALT, GAMT, GAN, GANAB, GANC, GAPDH, GAPVD1, GAR1, GAREM1, GAREM2, GARNL3, GARRE1, GARS1, GART, GAS2, GAS2L1, GAS2L3,
GAS7, GASK1B, GATA2, GATA4, GATAD1, GATAD2A, GATAD2B, GATB, GATC, GATD3, GATD3B, GATM, GBA1, GBA2, GBF1, GBX2, GCA, GCAT, GCC1, GCC2, GCFC2, GCGR, GCHFR, GCLC, GCLM,
GCN1, GCNT1, GCNT2, GCNT3, GCSH, GDAP1, GDAP2, GDE1, GDF11, GDF15, GDF5, GDF9, GDI1, GDI2, GDNF, GDPD1, GDPD5, GDPGP1, GEM, GEMIN2, GEMIN4, GEMIN5, GEMIN6, GEMIN7, GEMIN8,
GEN1, GET1, GET3, GET4, GFER, GFI1, GFI1B, GFM1, GFM2, GFOD1, GFOD2, GFPT1, GFRA2, GFUS, GFY, GGA1, GGA2, GGA3, GGACT, GGCT, GGCX, GGH, GGNBP2, GGPS1, GGT1,
GGT7, GHDC, GHITM, GHR, GHRHR, GHRL, GID4, GID8, GIGYF2, GIMAP6, GIN1, GINM1, GINS1, GINS2, GINS3, GINS4, GIPC1, GIPC2, GIPR, GIT1, GIT2, GJB1, GJC1, GJC2, GJC3,
GK, GK5, GLA, GLB1L, GLCCI1, GLCE, GLDC, GLE1, GLI4, GLIPR1L1, GLIPR1L2, GLIPR2, GLIS2, GLMN, GLMP, GLOD4, GLOD5, GLRA1, GLRB, GLRX2, GLRX3, GLRX5, GLS, GLS2, GLT8D1,
GLT8D2, GLTP, GLTPD2, GLUD1, GLUD2, GLUL, GLYCTK, GLYR1, GM2A, GMCL1, GMDS, GMEB1, GMEB2, GMFB, GMFG, GMNC, GMNN, GMPPA, GMPPB, GMPR2, GMPS, GNA11, GNA12, GNA13, GNAI2,
GNAI3, GNAL, GNAQ, GNAS, GNAZ, GNB1, GNB1L, GNB2, GNE, GNG10, GNG4, GNG5, GNG7, GNL1, GNL2, GNL3, GNL3L, GNPAT, GNPDA1, GNPDA2, GNPNAT1, GNPTAB, GNPTG, GNS, GOLGA1,
GOLGA2, GOLGA3, GOLGA4, GOLGA5, GOLGA7, GOLGA7B, GOLGA8A, GOLGA8B, GOLGB1, GOLIM4, GOLM2, GOLPH3, GOLPH3L, GOLT1A, GOLT1B, GON4L, GON7, GOPC, GORAB, GORASP1, GORASP2, GOSR1, GOSR2, GOT2, GPAA1,
GPALPP1, GPANK1, GPAT3, GPAT4, GPATCH11, GPATCH2, GPATCH2L, GPATCH4, GPATCH8, GPBP1, GPBP1L1, GPC1, GPC3, GPCPD1, GPD1, GPD1L, GPD2, GPER1, GPHN, GPHRA, GPHRB, GPI, GPKOW, GPLD1, GPN1,
GPN2, GPN3, GPNMB, GPR107, GPR108, GPR137, GPR137C, GPR143, GPR155, GPR157, GPR158, GPR160, GPR162, GPR17, GPR173, GPR19, GPR21, GPR35, GPR37L1, GPR4, GPR6, GPR63, GPRC5B, GPRC5C, GPRIN1,
GPS1, GPS2, GPSM1, GPSM2, GPSM3, GPT2, GPX1, GPX4, GPX7, GRAMD1A, GRAMD1C, GRAMD2B, GRB14, GRB2, GREB1, GRHL1, GRHPR, GRIA2, GRIK4, GRIN1, GRINA, GRIPAP1, GRK3, GRK4, GRK5,
GRK6, GRM1, GRM2, GRM8, GRPEL1, GRPEL2, GRSF1, GRTP1, GRWD1, GSAP, GSDMD, GSDME, GSE1, GSK3A, GSK3B, GSKIP, GSN, GSPT1, GSR, GSS, GSTCD, GSTK1, GSTM2, GSTM4, GSTO1,
GSTZ1, GSX1, GTF2A1, GTF2A2, GTF2B, GTF2E1, GTF2E2, GTF2F1, GTF2F2, GTF2H1, GTF2H2C, GTF2H3, GTF2H4, GTF2I, GTF2IRD2B, GTF3A, GTF3C1, GTF3C2, GTF3C3, GTF3C4, GTF3C5, GTF3C6, GTPBP1, GTPBP10, GTPBP2,
GTPBP3, GTPBP4, GTPBP6, GTPBP8, GTSE1, GUCD1, GUF1, GUK1, GULP1, GUSB, GVQW3, GXYLT1, GYG1, GYG2, GYS1, GZF1, H1-0, H1-10, H1-2, H1-4, H2AC11, H2AC20, H2AC21, H2AC4, H2AC7,
H2AZ2, H2BC11, H2BC12, H2BC15, H2BC17, H2BC21, H2BC4, H3-3A, H3C1, H3C15, H4C1, H6PD, HAAO, HABP2, HABP4, HACD1, HACD2, HACD3, HACE1, HACL1, HACL2, HADH, HADHA, HADHB, HAGH,
HAGHL, HAMP, HAPLN1, HAPLN2, HAPSTR1, HARBI1, HARS1, HARS2, HASPIN, HAT1, HAUS1, HAUS2, HAUS3, HAUS4, HAUS5, HAUS6, HAUS7, HAUS8, HAVCR2, HAX1, HBEGF, HBP1, HBS1L, HCCS, HCFC1,
HCFC1R1, HCFC2, HCN1, HCN3, HCST, HDAC1, HDAC10, HDAC11, HDAC2, HDAC3, HDAC4, HDAC5, HDAC6, HDAC7, HDAC8, HDDC3, HDGF, HDGFL2, HDHD2, HDIP1, HDLBP, HEATR1, HEATR5A, HEATR5B, HEATR6,
HEBP2, HECA, HECTD1, HECTD3, HECTD4, HECW1, HEG1, HELB, HELLS, HELQ, HELZ, HELZ2, HEMK1, HEMK2, HERC1, HERC3, HERC4, HERC5, HERPUD1, HERPUD2, HES1, HES4, HES6, HEXA, HEXB,
HEXD, HEXIM1, HEXIM2, HEY1, HEY2, HEYL, HFE, HFM1, HGD, HGFAC, HGH1, HGS, HGSNAT, HHAT, HHATL, HHEX, HIBADH, HIBCH, HIC1, HIC2, HID1, HIF1A, HIF1AN, HIF3A, HIGD1A,
HIGD2A, HIGD2B, HIKESHI, HILPDA, HINFP, HINT1, HINT2, HINT3, HIP1, HIP1R, HIPK1, HIPK2, HIPK3, HIRA, HIRIP3, HIVEP1, HIVEP2, HIVEP3, HJURP, HK2, HLA-A, HLA-B, HLA-DMA, HLCS, HLF,
HLTF, HM13, HMBOX1, HMBS, HMCES, HMCN1, HMCN2, HMG20A, HMG20B, HMGA1, HMGA2, HMGB1, HMGB2, HMGCL, HMGCLL1, HMGCR, HMGCS1, HMGN1, HMGN2, HMGN3, HMGN4, HMGN5, HMGXB3, HMMR, HMOX1,
HMOX2, HMSD, HMX2, HMX3, HNF4G, HNRNPA0, HNRNPA1, HNRNPA2B1, HNRNPA3, HNRNPAB, HNRNPC, HNRNPD, HNRNPDL, HNRNPF, HNRNPH1, HNRNPH2, HNRNPH3, HNRNPK, HNRNPL, HNRNPLL, HNRNPM, HNRNPR, HNRNPU, HNRNPUL1, HNRNPUL2,
HNRNPUL2-BSCL2, HOGA1, HOMER1, HOMER2, HOMER3, HOMEZ, HOOK1, HOOK2, HOOK3, HOXA1, HOXA4, HOXA9, HOXB3, HOXB5, HOXB6, HOXC10, HOXD3, HP1BP3, HPCAL1, HPCAL4, HPD, HPF1, HPGD, HPN, HPS1,
HPS3, HPS4, HPS5, HPS6, HPSE, HRAS, HRC, HRH3, HRK, HROB, HS1BP3, HS3ST2, HS3ST3A1, HS3ST3B1, HS3ST5, HS6ST1, HS6ST3, HSBP1, HSCB, HSD11B1L, HSD11B2, HSD17B10, HSD17B11, HSD17B12, HSD17B4,
HSD17B6, HSD17B7, HSDL1, HSDL2, HSF1, HSF2, HSF2BP, HSF4, HSP90AA1, HSP90AB1, HSP90B1, HSPA13, HSPA14, HSPA1A, HSPA1B, HSPA1L, HSPA4, HSPA5, HSPA6, HSPA8, HSPA9, HSPB1, HSPB6, HSPB9, HSPBAP1,
HSPBP1, HSPG2, HSPH1, HTATIP2, HTATSF1, HTD2, HTR5A, HTR6, HTR7, HTRA2, HTT, HUS1, HYAL2, HYAL3, HYCC1, HYCC2, HYKK, HYLS1, HYOU1, HYPK, IARS1, IARS2, IBA57, IBTK, ICA1,
ICA1L, ICAM1, ICAM2, ICE2, ICMT, ID1, ID2, ID3, IDE, IDH1, IDH3A, IDH3B, IDH3G, IDI1, IDNK, IDS, IDUA, IER2, IER3, IER3IP1, IER5, IER5L, IFFO1, IFI27L1, IFI27L2,
IFITM1, IFITM2, IFITM5, IFNAR1, IFNAR2, IFNGR1, IFNLR1, IFRD1, IFRD2, IFT122, IFT140, IFT172, IFT20, IFT22, IFT25, IFT46, IFT52, IFT54, IFT56, IFT57, IFT70A, IFT70B, IFT74, IFT80, IFT81,
IFT88, IFTAP, IGBP1, IGDCC3, IGDCC4, IGF1, IGF1R, IGF2, IGF2BP2, IGF2BP3, IGF2R, IGFBP1, IGFBP3, IGFBP5, IGFBP6, IGFBPL1, IGFL4, IGFLR1, IGHMBP2, IGHV1-24, IGKV6-21, IGKV6D-41, IGLV1-51, IGLV6-57, IGSF22,
IGSF8, IGSF9, IGSF9B, IK, IKBIP, IKBKB, IKBKE, IKBKG, IKZF2, IKZF3, IKZF4, IKZF5, IL10RA, IL10RB, IL11, IL11RA, IL12B, IL13RA1, IL17D, IL17RA, IL17RB, IL17RD, IL18R1, IL1B, IL1R1,
IL1RAP, IL1RN, IL23A, IL32, IL36A, IL36RN, IL40, IL4I1, IL4R, IL5, IL5RA, IL6, IL6R, IL6ST, IL7, ILDR1, ILDR2, ILF3, ILK, ILRUN, IMMP2L, IMMT, IMP3, IMP4, IMPA1,
IMPA2, IMPACT, IMPDH1, IMPDH2, INAFM1, INAVA, INCA1, INCENP, ING1, ING2, ING3, ING4, ING5, INHA, INHBE, INIP, INKA1, INKA2, INO80, INO80B, INO80B-WBP1, INO80C, INO80D, INO80E, INPP1,
INPP4A, INPP5A, INPP5B, INPP5D, INPP5E, INPP5F, INPP5K, INPPL1, INSIG2, INSR, INSYN1, INTS1, INTS10, INTS11, INTS12, INTS13, INTS14, INTS15, INTS2, INTS3, INTS4, INTS5, INTS6, INTS6L, INTS7,
INTS8, INTS9, INVS, IP6K1, IP6K2, IPMK, IPO11, IPO13, IPO4, IPO5, IPO7, IPO8, IPO9, IPPK, IQANK1, IQCB1, IQCE, IQCH, IQCK, IQCN, IQGAP1, IQGAP2, IQGAP3, IQSEC1, IQUB,
IRAK1, IREB2, IRF1, IRF2, IRF2BP1, IRF2BPL, IRF3, IRF7, IRGQ, IRX3, ISCA1, ISCA2, ISCU, ISG15, ISG20, ISG20L2, ISL1, ISL2, ISLR2, ISM1, ISM2, ISOC2, IST1, ISY1, ISYNA1,
ITCH, ITFG1, ITFG2, ITGA11, ITGA2, ITGA3, ITGA6, ITGA7, ITGAE, ITGAL, ITGAV, ITGB1, ITGB1BP1, ITGB2, ITGB3BP, ITGB4, ITGB5, ITGB7, ITGB8, ITIH4, ITK, ITM2C, ITPA, ITPKC, ITPR1,
ITPRID2, ITPRIP, ITPRIPL2, ITSN1, ITSN2, IVD, IVNS1ABP, IWS1, IYD, IZUMO1, IZUMO4, JADE1, JADE2, JADE3, JAG1, JAGN1, JAK1, JAK2, JAK3, JAM3, JARID2, JDP2, JKAMP, JMJD1C, JMJD4,
JMJD6, JMJD7, JMY, JOSD1, JOSD2, JPH4, JPT2, JRK, JRKL, JSRP1, JTB, JUN, JUNB, JUND, JUP, KALRN, KANK1, KANK2, KANK3, KANSL1, KANSL2, KANSL3, KANTR, KARS1, KAT14,
KAT2A, KAT2B, KAT5, KAT6A, KAT6B, KAT7, KAT8, KATNA1, KATNAL1, KATNAL2, KATNB1, KATNBL1, KATNIP, KAZALD1, KBTBD2, KBTBD3, KBTBD4, KBTBD6, KBTBD7, KBTBD8, KCMF1, KCNA6, KCNAB2, KCNB1, KCNB2,
KCNC3, KCNE3, KCNH1, KCNH2, KCNH3, KCNH6, KCNJ11, KCNJ15, KCNJ2, KCNJ4, KCNK12, KCNK13, KCNK3, KCNK5, KCNMB4, KCNN3, KCNQ2, KCNS1, KCNS2, KCNS3, KCNT1, KCNT2, KCTD10, KCTD11, KCTD13,
KCTD14, KCTD15, KCTD16, KCTD17, KCTD18, KCTD19, KCTD2, KCTD20, KCTD21, KCTD3, KCTD5, KCTD6, KCTD8, KCTD9, KDELR1, KDELR2, KDELR3, KDF1, KDM1A, KDM1B, KDM2A, KDM2B, KDM3A, KDM3B, KDM4A,
KDM4B, KDM4C, KDM4D, KDM5A, KDM5B, KDM5C, KDM5D, KDM6A, KDM6B, KDM7A, KDM8, KDSR, KEAP1, KGD4, KHDC4, KHDRBS1, KHK, KHNYN, KHSRP, KIAA0040, KIAA0232, KIAA0319, KIAA0319L, KIAA0513, KIAA0586,
KIAA0753, KIAA0825, KIAA0930, KIAA1143, KIAA1191, KIAA1217, KIAA1328, KIAA1549, KIAA1586, KIAA1614, KIAA1671, KIAA1958, KIAA2013, KICS2, KIDINS220, KIF11, KIF13B, KIF14, KIF15, KIF16B, KIF18A, KIF18B, KIF1A, KIF1B, KIF1C,
KIF20A, KIF20B, KIF21A, KIF21B, KIF22, KIF23, KIF26B, KIF27, KIF2A, KIF2C, KIF3B, KIF3C, KIF4A, KIF5B, KIF5C, KIF6, KIF9, KIFAP3, KIFBP, KIFC1, KIFC2, KIFC3, KIN, KIRREL2, KIRREL3,
KITLG, KIZ, KLB, KLC1, KLC2, KLC4, KLF10, KLF11, KLF13, KLF16, KLF2, KLF5, KLF7, KLHDC1, KLHDC10, KLHDC2, KLHDC3, KLHDC4, KLHDC7A, KLHDC8A, KLHDC8B, KLHL12, KLHL13, KLHL17, KLHL18,
KLHL2, KLHL20, KLHL21, KLHL22, KLHL23, KLHL24, KLHL25, KLHL26, KLHL27, KLHL28, KLHL32, KLHL35, KLHL36, KLHL42, KLHL5, KLHL8, KLHL9, KLK2, KLK6, KLLN, KLRG1, KMO, KMT2A, KMT2B, KMT2C,
KMT2D, KMT2E, KMT5A, KMT5B, KMT5C, KNL1, KNOP1, KNSTRN, KNTC1, KPNA1, KPNA2, KPNA3, KPNA4, KPNA5, KPNA7, KPNB1, KPTN, KRABD2, KRABD3, KRABD4, KRABD5, KRAS, KRCC1, KRI1, KRIT1,
KRR1, KRT10, KRT10-AS1, KRT15, KRT18, KRT23, KRT8, KRT80, KRTAP5-5, KRTCAP2, KSR1, KTI12, KTN1, KXD1, KYAT1, KYAT3, KYNU, L2HGDH, L3HYPDH, L3MBTL1, L3MBTL2, L3MBTL3, L3MBTL4, LACC1, LACTB,
LACTB2, LAD1, LAMA2, LAMA3, LAMA5, LAMB1, LAMB2, LAMC1, LAMP1, LAMP2, LAMTOR1, LAMTOR2, LAMTOR3, LAMTOR4, LAMTOR5, LANCL1, LAP3, LAPTM4A, LAPTM4B, LARGE1, LARP1, LARP1B, LARP4, LARP4B, LARP7,
LARS1, LARS2, LAS1L, LATS1, LATS2, LBHD1, LBR, LBX1, LBX2, LCA5L, LCK, LCLAT1, LCMT1, LCMT2, LCN8, LCOR, LCORL, LCP1, LDAF1, LDAH, LDB1, LDHA, LDHD, LDLR, LDLRAD3,
LDLRAD4, LDLRAP1, LDOC1, LEF1, LEFTY1, LEKR1, LEMD2, LEMD3, LENG1, LENG8, LEPR, LEPROT, LEPROTL1, LETM1, LETM2, LETMD1, LFNG, LGALS1, LGALS3, LGALS8, LGALSL, LGI4, LGMN, LGR5, LHB,
LHFPL2, LHFPL4, LHFPL5, LHPP, LHX1, LHX2, LHX3, LHX6, LIAS, LIAT1, LIG1, LIG3, LIG4, LIMA1, LIMCH1, LIMD1, LIMD2, LIMK1, LIMK2, LIMS1, LIN28B, LIN37, LIN52, LIN54, LIN7B,
LIN7C, LIN9, LINC02961, LINC03040, LINS1, LIPA, LIPE, LIPH, LIPT1, LITAF, LIX1L, LLGL1, LLGL2, LLPH, LMAN1, LMAN1L, LMAN2, LMBR1, LMBR1L, LMBRD1, LMBRD2, LMCD1, LMF1, LMF2, LMLN,
LMNA, LMNB1, LMNB2, LMNTD2, LMO2, LMO7, LMTK1, LMTK2, LMTK3, LMX1B, LNP1, LNPEP, LNPK, LNX2, LOC102724159, LOC102724560, LOC102724594, LOC400499, LOC441493, LOC730098, LONP1, LONP2, LONRF1, LONRF3, LOX,
LPAR3, LPAR6, LPCAT1, LPCAT2, LPCAT3, LPCAT4, LPGAT1, LPIN2, LPIN3, LPP, LPXN, LRAT, LRATD1, LRATD2, LRBA, LRCH3, LRCH4, LRFN1, LRFN2, LRFN3, LRFN4, LRFN5, LRGUK, LRIF1, LRIG1,
LRIG3, LRMDA, LRP1, LRP10, LRP12, LRP2BP, LRP3, LRP5, LRP5L, LRP6, LRPAP1, LRPPRC, LRR1, LRRC1, LRRC14, LRRC2, LRRC23, LRRC25, LRRC27, LRRC28, LRRC36, LRRC37A3, LRRC37B, LRRC40, LRRC41,
LRRC42, LRRC43, LRRC45, LRRC46, LRRC47, LRRC49, LRRC56, LRRC57, LRRC58, LRRC59, LRRC61, LRRC63, LRRC71, LRRC74B, LRRC75B, LRRC8A, LRRC8B, LRRC8C, LRRC8D, LRRC9, LRRCC1, LRRD1, LRRFIP1, LRRFIP2, LRRIQ1,
LRRIQ3, LRRK2, LRRN1, LRSAM1, LRTOMT, LRWD1, LSAMP, LSG1, LSM1, LSM10, LSM11, LSM12, LSM14A, LSM14B, LSM2, LSM4, LSM5, LSM6, LSM7, LSM8, LSR, LSS, LTA4H, LTAP1, LTB4R2,
LTBP1, LTBP3, LTBP4, LTBR, LTN1, LTO1, LTV1, LUC7L, LUC7L2, LUC7L3, LUZP1, LYAR, LYL1, LYN, LYNX1, LYPD5, LYPLA1, LYPLA2, LYPLAL1, LYRM1, LYRM2, LYRM4, LYRM7, LYRM9, LYSET,
LYSMD1, LYSMD2, LYSMD3, LYSMD4, LYST, LYZ, LZIC, LZTFL1, LZTR1, LZTS1, LZTS2, LZTS3, M1AP, M6PR, MAB21L4, MACF1, MACIR, MACO1, MACROD1, MACROD2, MACROH2A1, MAD1L1, MAD2L1, MAD2L1BP, MAD2L2,
MADCAM1, MADD, MAEA, MAF, MAF1, MAFA, MAFB, MAFF, MAFG, MAFK, MAGEA8, MAGEB1, MAGEB10, MAGEB16, MAGEB2, MAGEB6, MAGEC1, MAGED1, MAGED2, MAGEF1, MAGEH1, MAGI1, MAGI2, MAGI3, MAGOH,
MAGOHB, MAGT1, MAIP1, MAK16, MAL2, MALRD1, MALSU1, MALT1, MAML1, MAML2, MAML3, MAMSTR, MAN1A1, MAN1A2, MAN1B1, MAN2A1, MAN2A2, MAN2B1, MAN2B2, MAN2C1, MANBA, MANBAL, MANEAL, MANF, MANSC1,
MAOA, MAP1A, MAP1B, MAP1LC3B, MAP1S, MAP2, MAP2K1, MAP2K2, MAP2K3, MAP2K4, MAP2K5, MAP2K6, MAP3K10, MAP3K11, MAP3K12, MAP3K13, MAP3K14, MAP3K2, MAP3K20, MAP3K3, MAP3K4, MAP3K5, MAP3K6, MAP3K7, MAP3K8,
MAP3K9, MAP4, MAP4K1, MAP4K2, MAP4K3, MAP4K4, MAP4K5, MAP7, MAP9, MAPDA, MAPK1, MAPK11, MAPK12, MAPK13, MAPK14, MAPK1IP1L, MAPK6, MAPK7, MAPK8, MAPK8IP1, MAPK8IP2, MAPK8IP3, MAPKAP1, MAPKAPK2, MAPKAPK3,
MAPKAPK5, MAPKBP1, MAPRE1, MAPRE2, MAPT, MARCHF10, MARCHF2, MARCHF3, MARCHF4, MARCHF5, MARCHF6, MARCHF7, MARCHF8, MARCHF9, MARCKSL1, MARF1, MARK1, MARK2, MARK3, MARK4, MARS1, MARS2, MARVELD2, MARVELD3, MASP2,
MAST1, MAST2, MAST3, MAST4, MASTL, MAT1A, MAT2A, MAT2B, MATCAP2, MATK, MATN1, MATN3, MATR3, MAU2, MAX, MAZ, MB21D2, MBD1, MBD2, MBD3, MBD3L1, MBD4, MBD5, MBD6, MBIP,
MBLAC2, MBNL1, MBNL3, MBOAT1, MBOAT4, MBOAT7, MBTD1, MBTPS1, MBTPS2, MC5R, MCAM, MCAT, MCC, MCCC2, MCEE, MCF2L, MCFD2, MCL1, MCM10, MCM2, MCM3, MCM3AP, MCM4, MCM5, MCM6,
MCM7, MCM8, MCM9, MCMBP, MCMDC2, MCOLN1, MCPH1, MCRIP1, MCRIP2, MCRS1, MCTP1, MCTP2, MCTS1, MCU, MCUB, MCUR1, MDC1, MDH1, MDH1B, MDH2, MDK, MDM2, MDM4, MDN1, MDP1,
ME2, ME3, MEA1, MEAF6, MEAK7, MECP2, MECR, MED1, MED10, MED11, MED12, MED12L, MED13, MED13L, MED14, MED15, MED16, MED17, MED18, MED19, MED20, MED22, MED23, MED24, MED25,
MED26, MED27, MED28, MED29, MED30, MED31, MED4, MED6, MED7, MED8, MED9, MEF2A, MEF2B, MEF2D, MEGF6, MEGF8, MEGF9, MEIG1, MEIS1, MEIS2, MEIS3, MELK, MELTF, MEMO1, MEN1,
MEPCE, MERTK, MESD, MEST, MET, METAP1, METAP1D, METAP2, METTL1, METTL13, METTL14, METTL15, METTL17, METTL18, METTL21A, METTL22, METTL23, METTL25, METTL25B, METTL26, METTL27, METTL2A, METTL2B, METTL3, METTL4,
METTL5, METTL6, METTL8, METTL9, MEX3A, MEX3C, MEX3D, MFAP1, MFAP3, MFAP3L, MFF, MFGE8, MFHAS1, MFN1, MFN2, MFRP, MFSD1, MFSD11, MFSD12, MFSD2A, MFSD2B, MFSD6, MFSD8, MGA, MGAT1,
MGAT2, MGAT4A, MGAT4B, MGAT5, MGAT5B, MGME1, MGMT, MGRN1, MGST1, MGST2, MGST3, MIA2, MIA3, MIB1, MIB2, MICAL1, MICAL2, MICAL3, MICALL1, MICB, MICOS10, MICOS10-NBL1, MICOS13, MICU1, MICU2,
MICU3, MID1IP1, MIDEAS, MIDN, MIEF1, MIEF2, MIEN1, MIER1, MIF, MIF4GD, MIGA1, MIGA2, MIIP, MIMS1, MINDY1, MINDY2, MINDY3, MINPP1, MIOS, MIOX, MIPEP, MIPOL1, MIR1915HG, MIR9-1HG, MIS12,
MIS18A, MIS18BP1, MISFA, MISO1, MISP3, MITD1, MITF, MIX23, MIXL1, MKKS, MKLN1, MKNK1, MKRN1, MKRN2, MKRN3, MKS1, MLEC, MLF1, MLF2, MLH1, MLH3, MLKL, MLLT1, MLLT10, MLLT3,
MLLT6, MLNR, MLPH, MLST8, MLX, MLXIP, MLXIPL, MLYCD, MMAB, MMACHC, MMADHC, MME, MMEL1, MMP15, MMP16, MMP2, MMP20, MMP23B, MMS19, MMS22L, MMUT, MN1, MNAT1, MND1, MNS1,
MNT, MNX1, MOAP1, MOB1A, MOB1B, MOB3A, MOB3C, MOB4, MOCOS, MOCS1, MOCS2, MOCS3, MOGAT1, MOGAT3, MOGS, MON1A, MON1B, MON2, MORC2, MORC3, MORC4, MORF4L1, MORF4L2, MORN1, MORN2,
MORN3, MORN4, MOSMO, MOSPD1, MOSPD2, MOSPD3, MPC1, MPC2, MPDU1, MPDZ, MPG, MPHOSPH10, MPHOSPH6, MPHOSPH8, MPHOSPH9, MPI, MPIG6B, MPLKIP, MPND, MPP1, MPPE1, MPRIP, MPST, MPV17, MPV17L2,
MPZ, MPZL1, MPZL3, MR1, MRAP2, MRE11, MRFAP1, MRFAP1L1, MRI1, MRM1, MRM2, MRM3, MRNIP, MRO, MROH8, MRPL1, MRPL10, MRPL11, MRPL12, MRPL13, MRPL14, MRPL15, MRPL16, MRPL17, MRPL18,
MRPL2, MRPL20, MRPL21, MRPL22, MRPL24, MRPL27, MRPL28, MRPL3, MRPL30, MRPL32, MRPL33, MRPL34, MRPL36, MRPL37, MRPL38, MRPL39, MRPL4, MRPL40, MRPL41, MRPL42, MRPL43, MRPL44, MRPL45, MRPL46, MRPL47,
MRPL48, MRPL49, MRPL50, MRPL51, MRPL52, MRPL53, MRPL54, MRPL55, MRPL57, MRPL58, MRPL9, MRPS10, MRPS11, MRPS12, MRPS14, MRPS15, MRPS16, MRPS17, MRPS18A, MRPS18B, MRPS18C, MRPS2, MRPS21, MRPS22, MRPS23,
MRPS24, MRPS25, MRPS26, MRPS27, MRPS30, MRPS31, MRPS33, MRPS34, MRPS35, MRPS7, MRRF, MRS2, MRTFA, MRTO4, MSANTD2, MSANTD3, MSANTD4, MSH2, MSH3, MSH5, MSH6, MSI2, MSL2, MSL3, MSMO1,
MSMP, MSRA, MSRB1, MSRB2, MST1, MST1R, MSTO1, MT1E, MT1G, MT1M, MT1X, MT2A, MTA1, MTA2, MTA3, MTAP, MTARC1, MTBP, MTCH1, MTCH2, MTCL1, MTCL2, MTCP1, MTDH, MTERF1,
MTERF2, MTERF3, MTERF4, MTF1, MTF2, MTFMT, MTFP1, MTFR1, MTFR1L, MTFR2, MTG1, MTG2, MTHFD1, MTHFD1L, MTHFD2, MTHFD2L, MTHFR, MTHFS, MTHFSD, MTIF2, MTIF3, MTLN, MTM1, MTMR1, MTMR10,
MTMR12, MTMR14, MTMR2, MTMR3, MTMR4, MTMR8, MTMR9, MTNAP1, MTO1, MTOR, MTPN, MTR, MTRES1, MTREX, MTRF1, MTRF1L, MTRFR, MTRR, MTSS1, MTSS2, MTTP, MTURN, MTUS1, MTUS2, MTX1,
MTX2, MTX3, MUC1, MUL1, MUS81, MUTYH, MVB12A, MVD, MVK, MVP, MX2, MXD1, MXD3, MXD4, MXI1, MXRA7, MXRA8, MYADM, MYB, MYBBP1A, MYBL1, MYBL2, MYC, MYCBP, MYCBP2
